# Primary Malignant Neoplasm Of Brain

Organism: Homo sapiens
Source: Harmonizome dataset DisGeNET Gene-Disease Associations
Set type: disease
Association: gene-disease associations curated from genetic association studies
Measurement: genetic association by data aggregation from genome-wide association and other genetic association studies

Genes (41):
- ABCB1 (ATP binding cassette subfamily B member 1)
- ALK (ALK receptor tyrosine kinase)
- AMOT (angiomotin)
- ATRX (ATRX chromatin remodeler)
- CCND1 (cyclin D1)
- CDK4 (cyclin dependent kinase 4)
- CDKN2A (cyclin dependent kinase inhibitor 2A)
- CYP2C9 (cytochrome P450 family 2 subfamily C member 9)
- DAPK1 (death associated protein kinase 1)
- DLL1 (delta like canonical Notch ligand 1)
- DTX2 (deltex E3 ubiquitin ligase 2)
- EGFR (epidermal growth factor receptor)
- EML4 (EMAP like 4)
- FJX1 (four-jointed box kinase 1)
- FUBP1 (far upstream element binding protein 1)
- GABPA (GA binding protein transcription factor subunit alpha)
- GJA1 (gap junction protein alpha 1)
- HES5 (hes family bHLH transcription factor 5)
- HRAS (HRas proto-oncogene, GTPase)
- IL2 (interleukin 2)
- IQGAP1 (IQ motif containing GTPase activating protein 1)
- IQGAP2 (IQ motif containing GTPase activating protein 2)
- ITGB2 (integrin subunit beta 2)
- MGMT (O-6-methylguanine-DNA methyltransferase)
- NFE2L2 (NFE2 like bZIP transcription factor 2)
- NRARP (NOTCH regulated ankyrin repeat protein)
- PCNA (proliferating cell nuclear antigen)
- PON1 (paraoxonase 1)
- PTCH1 (patched 1)
- RELA (RELA proto-oncogene, NF-kB subunit)
- S100B (S100 calcium binding protein B)
- SIRT1 (sirtuin 1)
- SMO (smoothened, frizzled class receptor)
- SOD2 (superoxide dismutase 2)
- SOX2 (SRY-box transcription factor 2)
- SPP1 (secreted phosphoprotein 1)
- TGFBR2 (transforming growth factor beta receptor 2)
- TGM2 (transglutaminase 2)
- TP53 (tumor protein p53)
- VEGFA (vascular endothelial growth factor A)
- YAP1 (Yes1 associated transcriptional regulator)

Link: https://www.disgenet.org/browser/0/1/0/C0750979
